autophagosome-lysosome fusion
Caenorhabditis elegans, Gene Ontology annotations

The process in which autophagosomes, double-membraned vesicles containing cytoplasmic material, fuse with a vacuole (yeast) or lysosome (e.g. mammals and insects). In the case of yeast, inner membrane-bounded structures (autophagic bodies) appear in the vacuole. Fusion provides an acidic environment and digestive function to the interior of the autophagosome.

Identifier: GO:0061909
Synonyms: autophagosome-vacuole fusion
Parent terms: is a vesicle fusion; part of macroautophagy
Aspect: biological process
Evidence codes: IBA biological aspect of ancestor

Genes annotated directly (2):
- epg-5 (Ectopic P granules protein 5): involved in, IBA
- ykt-6 (synaptobrevin family protein): involved in, IBA
